Gene list: REACTOME_TRNA_MODIFICATION_IN_THE_MITOCHONDRION
Species: Homo sapiens
Database: MSigDB 2026.2.Hs, Reactome pathways
Description: tRNA modification in the mitochondrion
Exact source: R-HSA-6787450

Members (11):
GTPBP3, HSD17B10, MTO1, OSGEPL1, PRORP, PUS1, TRIT1, TRMT10C, TRMT61B, TRMU, YRDC
